Organism: Mus musculus
Source: miEAA, GO Annotations indirect mature

microRNAs (8):
mmu-miR-139-5p, mmu-miR-146a-3p, mmu-miR-146a-5p, mmu-miR-146b-5p, mmu-miR-34a-3p, mmu-miR-34a-5p, mmu-miR-34c-5p, mmu-miR-380-3p

microRNA set: growth involved in heart morphogenesis (GO:0003241)
